microRNA set: Digestive system neoplasms
Species: Homo sapiens
Database: miEAA, MNDR precursor

microRNAs (421):
hsa-let-7a-1, hsa-let-7a-2, hsa-let-7a-3, hsa-let-7b, hsa-let-7c, hsa-let-7d, hsa-let-7e, hsa-let-7f-1, hsa-let-7f-2, hsa-let-7g, hsa-let-7i, hsa-mir-100, hsa-mir-106a, hsa-mir-106b, hsa-mir-107, hsa-mir-10a, hsa-mir-10b, hsa-mir-1179, hsa-mir-1180, hsa-mir-1181, hsa-mir-1183, hsa-mir-1202, hsa-mir-1207, hsa-mir-122, hsa-mir-1224,
hsa-mir-1227, hsa-mir-1228, hsa-mir-1229, hsa-mir-1231, hsa-mir-1234, hsa-mir-1236, hsa-mir-1245a, hsa-mir-1245b, hsa-mir-1246, hsa-mir-1247, hsa-mir-1249, hsa-mir-1256, hsa-mir-1258, hsa-mir-125a, hsa-mir-126, hsa-mir-1260a, hsa-mir-1266, hsa-mir-127, hsa-mir-1271, hsa-mir-1273c, hsa-mir-1275, hsa-mir-1286, hsa-mir-1287, hsa-mir-1290, hsa-mir-1293,
hsa-mir-1296, hsa-mir-1297, hsa-mir-1299, hsa-mir-1301, hsa-mir-1303, hsa-mir-1305, hsa-mir-130a, hsa-mir-130b, hsa-mir-132, hsa-mir-1322, hsa-mir-1323, hsa-mir-133b, hsa-mir-134, hsa-mir-135b, hsa-mir-136, hsa-mir-137, hsa-mir-139, hsa-mir-140, hsa-mir-141, hsa-mir-142, hsa-mir-143, hsa-mir-144, hsa-mir-145, hsa-mir-1469, hsa-mir-146a,
hsa-mir-146b, hsa-mir-1471, hsa-mir-147a, hsa-mir-147b, hsa-mir-148a, hsa-mir-148b, hsa-mir-149, hsa-mir-150, hsa-mir-151a, hsa-mir-151b, hsa-mir-152, hsa-mir-154, hsa-mir-155, hsa-mir-15a, hsa-mir-15b, hsa-mir-17, hsa-mir-181c, hsa-mir-181d, hsa-mir-182, hsa-mir-1827, hsa-mir-183, hsa-mir-184, hsa-mir-185, hsa-mir-186, hsa-mir-187,
hsa-mir-188, hsa-mir-18a, hsa-mir-18b, hsa-mir-1909, hsa-mir-190a, hsa-mir-190b, hsa-mir-191, hsa-mir-1915, hsa-mir-192, hsa-mir-193a, hsa-mir-193b, hsa-mir-195, hsa-mir-196b, hsa-mir-197, hsa-mir-198, hsa-mir-199b, hsa-mir-19a, hsa-mir-200a, hsa-mir-200b, hsa-mir-200c, hsa-mir-202, hsa-mir-204, hsa-mir-205, hsa-mir-206, hsa-mir-208a,
hsa-mir-208b, hsa-mir-20a, hsa-mir-20b, hsa-mir-21, hsa-mir-210, hsa-mir-211, hsa-mir-2110, hsa-mir-212, hsa-mir-214, hsa-mir-215, hsa-mir-216a, hsa-mir-216b, hsa-mir-217, hsa-mir-22, hsa-mir-221, hsa-mir-222, hsa-mir-223, hsa-mir-224, hsa-mir-2355, hsa-mir-23a, hsa-mir-23b, hsa-mir-25, hsa-mir-26b, hsa-mir-27a, hsa-mir-27b,
hsa-mir-28, hsa-mir-2861, hsa-mir-296, hsa-mir-297, hsa-mir-298, hsa-mir-299, hsa-mir-29a, hsa-mir-29c, hsa-mir-300, hsa-mir-301a, hsa-mir-301b, hsa-mir-302a, hsa-mir-302b, hsa-mir-302c, hsa-mir-302d, hsa-mir-302e, hsa-mir-302f, hsa-mir-30a, hsa-mir-30b, hsa-mir-30c-2, hsa-mir-30d, hsa-mir-30e, hsa-mir-31, hsa-mir-3148, hsa-mir-3151,
hsa-mir-3163, hsa-mir-3186, hsa-mir-3196, hsa-mir-32, hsa-mir-320a, hsa-mir-320e, hsa-mir-323a, hsa-mir-323b, hsa-mir-324, hsa-mir-325, hsa-mir-326, hsa-mir-328, hsa-mir-330, hsa-mir-331, hsa-mir-335, hsa-mir-337, hsa-mir-338, hsa-mir-339, hsa-mir-33a, hsa-mir-33b, hsa-mir-340, hsa-mir-342, hsa-mir-345, hsa-mir-346, hsa-mir-34a,
hsa-mir-34b, hsa-mir-34c, hsa-mir-361, hsa-mir-362, hsa-mir-363, hsa-mir-365a, hsa-mir-365b, hsa-mir-367, hsa-mir-369, hsa-mir-370, hsa-mir-371a, hsa-mir-372, hsa-mir-373, hsa-mir-374a, hsa-mir-374b, hsa-mir-375, hsa-mir-376b, hsa-mir-376c, hsa-mir-377, hsa-mir-378a, hsa-mir-378b, hsa-mir-378c, hsa-mir-378e, hsa-mir-378f, hsa-mir-378g,
hsa-mir-378h, hsa-mir-378i, hsa-mir-379, hsa-mir-381, hsa-mir-382, hsa-mir-383, hsa-mir-384, hsa-mir-3940, hsa-mir-409, hsa-mir-410, hsa-mir-411, hsa-mir-421, hsa-mir-422a, hsa-mir-423, hsa-mir-424, hsa-mir-425, hsa-mir-4257, hsa-mir-429, hsa-mir-4306, hsa-mir-431, hsa-mir-432, hsa-mir-433, hsa-mir-448, hsa-mir-449a, hsa-mir-449b,
hsa-mir-449c, hsa-mir-450b, hsa-mir-451a, hsa-mir-451b, hsa-mir-452, hsa-mir-454, hsa-mir-455, hsa-mir-483, hsa-mir-484, hsa-mir-485, hsa-mir-487a, hsa-mir-487b, hsa-mir-488, hsa-mir-489, hsa-mir-490, hsa-mir-491, hsa-mir-492, hsa-mir-493, hsa-mir-494, hsa-mir-495, hsa-mir-497, hsa-mir-498, hsa-mir-499a, hsa-mir-499b, hsa-mir-500a,
hsa-mir-500b, hsa-mir-501, hsa-mir-502, hsa-mir-503, hsa-mir-504, hsa-mir-505, hsa-mir-506, hsa-mir-507, hsa-mir-508, hsa-mir-510, hsa-mir-511, hsa-mir-513b, hsa-mir-513c, hsa-mir-517a, hsa-mir-517c, hsa-mir-518b, hsa-mir-518c, hsa-mir-518e, hsa-mir-518f, hsa-mir-519b, hsa-mir-519c, hsa-mir-519d, hsa-mir-519e, hsa-mir-520a, hsa-mir-520b,
hsa-mir-520c, hsa-mir-520d, hsa-mir-520e, hsa-mir-520f, hsa-mir-520g, hsa-mir-520h, hsa-mir-522, hsa-mir-523, hsa-mir-524, hsa-mir-525, hsa-mir-526b, hsa-mir-527, hsa-mir-532, hsa-mir-539, hsa-mir-542, hsa-mir-544a, hsa-mir-544b, hsa-mir-545, hsa-mir-548b, hsa-mir-548c, hsa-mir-551a, hsa-mir-552, hsa-mir-557, hsa-mir-561, hsa-mir-564,
hsa-mir-567, hsa-mir-569, hsa-mir-570, hsa-mir-571, hsa-mir-572, hsa-mir-574, hsa-mir-575, hsa-mir-577, hsa-mir-582, hsa-mir-583, hsa-mir-584, hsa-mir-589, hsa-mir-590, hsa-mir-591, hsa-mir-592, hsa-mir-593, hsa-mir-595, hsa-mir-596, hsa-mir-598, hsa-mir-599, hsa-mir-600, hsa-mir-601, hsa-mir-602, hsa-mir-603, hsa-mir-605,
hsa-mir-608, hsa-mir-610, hsa-mir-611, hsa-mir-612, hsa-mir-614, hsa-mir-615, hsa-mir-616, hsa-mir-617, hsa-mir-619, hsa-mir-621, hsa-mir-622, hsa-mir-624, hsa-mir-625, hsa-mir-627, hsa-mir-628, hsa-mir-629, hsa-mir-630, hsa-mir-632, hsa-mir-633, hsa-mir-635, hsa-mir-636, hsa-mir-637, hsa-mir-638, hsa-mir-640, hsa-mir-641,
hsa-mir-642a, hsa-mir-642b, hsa-mir-646, hsa-mir-647, hsa-mir-648, hsa-mir-650, hsa-mir-652, hsa-mir-654, hsa-mir-655, hsa-mir-657, hsa-mir-658, hsa-mir-659, hsa-mir-660, hsa-mir-661, hsa-mir-662, hsa-mir-663a, hsa-mir-663b, hsa-mir-668, hsa-mir-671, hsa-mir-675, hsa-mir-708, hsa-mir-711, hsa-mir-718, hsa-mir-744, hsa-mir-758,
hsa-mir-760, hsa-mir-765, hsa-mir-766, hsa-mir-767, hsa-mir-769, hsa-mir-873, hsa-mir-874, hsa-mir-885, hsa-mir-922, hsa-mir-92b, hsa-mir-93, hsa-mir-933, hsa-mir-935, hsa-mir-938, hsa-mir-942, hsa-mir-944, hsa-mir-95, hsa-mir-96, hsa-mir-98, hsa-mir-99a, hsa-mir-99b
